GO0022612 gland morphogenesis
Rattus norvegicus, miEAA, miRWalk GO mature

microRNAs (4):
- rno-miR-1-3p
- rno-miR-15b-5p
- rno-miR-16-5p
- rno-miR-494-3p
